GO term: pteridine-containing compound biosynthetic process
Species: Escherichia coli K-12
Database: Gene Ontology annotations
Description: The chemical reactions and pathways resulting in the formation of any compound containing pteridine (pyrazino(2,3-dipyrimidine)), e.g. pteroic acid, xanthopterin and folic acid.
Identifier: GO:0042559
Synonyms: pteridine and derivative biosynthesis; pteridine and derivative biosynthetic process; pteridine-containing compound anabolism; pteridine-containing compound biosynthesis; pteridine-containing compound formation; pteridine-containing compound synthesis
Parent terms: is a biosynthetic process; is a pteridine-containing compound metabolic process
Child terms with annotated genes: tetrahydrobiopterin biosynthetic process (1); folic acid-containing compound biosynthetic process (17)
Aspect: biological process
Evidence codes: IEA electronic annotation; IMP mutant phenotype

Genes annotated directly (2):
- folM (dihydromonapterin reductase): acts upstream of or within, IMP PMID:19897652
- folX (dihydroneopterin triphosphate 2'-epimerase): acts upstream of or within, IMP PMID:19897652 | involved in, IEA

Further genes annotated to more specific terms (16):
- metE (cobalamin-independent homocysteine transmethylase)
- pabB (aminodeoxychorismate synthase subunit 1)
- pabC (aminodeoxychorismate lyase)
- folK (2-amino-4-hydroxy-6-hydroxymethyldihydropteridine diphosphokinase)
- glyA (serine hydroxymethyltransferase)
- folE (GTP cyclohydrolase 1)
- folA (dihydrofolate reductase)
- metH (cobalamin-dependent methionine synthase)
- folB (dihydroneopterin aldolase)
- folC (bifunctional folylpolyglutamate synthetase/dihydrofolate synthetase)
- nudB (dihydroneopterin triphosphate diphosphatase)
- folD (bifunctional methylenetetrahydrofolate dehydrogenase/methenyltetrahydrofolate cyclohydrolase)
- folP (dihydropteroate synthase)
- pabA (aminodeoxychorismate synthase subunit 2)
- fau (5-formyltetrahydrofolate cyclo-ligase)
- metF (5,10-methylenetetrahydrofolate reductase)
